ICK
Homo sapiens, Harmonizome dataset Pathway Commons Protein-Protein Interactions

intestinal cell (MAK-like) kinase. Eukaryotic protein kinases are enzymes that belong to a very extensive family of proteins which share a conserved catalytic core common with both serine/threonine and tyrosine protein kinases. This gene encodes an intestinal serine/threonine kinase harboring a dual phosphorylation site found in mitogen-activating protein (MAP) kinases. The protein localizes to the intestinal crypt region and is thought to be important in intestinal epithelial cell proliferation and differentiation. Alternative splicing has been observed at this locus and two variants, encoding the same isoform, have been identified. [provided by RefSeq, Jul 2008] (NCBI Entrez Gene Database, 22858)

Link: http://www.ncbi.nlm.nih.gov/gene/22858
Set type: interacting protein
Association: protein-protein associations from low-throughput or high-throughput protein-protein interaction data
Measurement: association by data aggregation

Genes (93):
MYO1C, PKP3, DDX21, LIMA1, ZNF185, ARHGEF7, STT3B, HACD3, DTX3L, BUD13, MCM4, HSP90AB1, LARP7, TP53, PPP2CB, CTNNB1, PKP2, DKC1, AHNAK, MCM6, ALG3, DDX3X, LMNB2, EXOSC9, MCM7,
WDR43, FIP1L1, ARHGEF6, PSMD1, RBM39, CDC7, LYN, HSP90AA1, CTNND1, ZC3H18, LZTS2, PRKCD, GFPT1, TTC7A, XRN2, NUP88, MNAT1, PLEC, DYRK1B, MCM2, ADD3, LAD1, CD247, MAPK1, CDK20,
CDC37, ILF3, SMAD1, NOP2, JCAD, CTNNA1, CAMK2G, LMNA, CPSF1, ABLIM3, ST6GAL2, LMNB1, SIPA1L1, MIOS, VCP, NOP56, CTTN, PPP1R12A, RPTOR, MATR3, RGS7, NUP188, UTP18, MARVELD2, GTF3C2,
USP39, PRPF3, SDAD1, PPAN, SUMO1, SNTB2, LSR, BCLAF1, BAG6, APP, THRAP3, PSMC6, DDX51, RSRC2, JUP, RBM14, SNW1, IQSEC1
